Organism: Homo sapiens
Source: DisGeNET, all sources
Class: Disease or Syndrome

Score 0.3 or more (3):
LEPR, RPGR, FBLN5

Score 0.1 to 0.3 (8):
- GSN (gelsolin)
- IKBKB (inhibitor of nuclear factor kappa B kinase subunit beta)
- MBL2 (mannose binding lectin 2)
- PEX13 (peroxisomal biogenesis factor 13)
- TPP2 (tripeptidyl peptidase 2)
- SLC12A6 (solute carrier family 12 member 6)
- ALG12 (ALG12 alpha-1,6-mannosyltransferase)
- PYROXD1 (pyridine nucleotide-disulphide oxidoreductase domain 1)

Score below 0.1, mostly text-mined (176):
CRP, COPD, CFTR, IL10, FCN2, IL6, VDR, IL4, SARS1, SARS2, AMBP, CD14, DECR1, DEFB1, IFNG, IL1B, IL17A, MECP2, STAT1, TNF, KLHL2, IL22, BPIFA1, SFTPA1, SFTPA2,
ADRB2, C4B, CD8A, CD19, COMT, CSF2, CSF3, CTLA4, CYP21A1P, CYP27B1, DEFA1, DEFA3, DEFB4A, SARDH, DNAH5, DPP4, ESR1, FABP5, FBN2, FCGR2A, FCGR2B, FOXJ1, FPR2, MTOR, FUT2,
GJB2, GLRX, GOT2, NR3C1, GSTP1, HLA-A, HSPA1A, HSPA1B, IDH1, IDH2, IDS, IFNA1, IFNA2, IFNA13, IFNB1, IGFALS, IGHA1, IGHG3, IL1A, IL1RN, IL2, IL2RG, IL5, IL7R, IL11,
IL13, IL18, INSRR, LCN2, LGALS3, LSAMP, MICB, MIF, MMP8, MMP9, MUC5AC, NFE2L2, NGF, SERPINE1, PF4, SERPINA1, PIK3CA, PIK3CB, PIK3CD, PIK3CG, PIK3R1, PLAU, PLG, PROS1, PRPS1,
PTAFR, TAS2R38, PLAAT4, RNASE2, SCT, SRL, CCL4, SDC1, SELL, SFTPD, SLC5A2, SMN1, SMN2, SOD1, SSTR2, STAT2, STAT3, SULT2A1, TRBV20OR9-2, NKX2-1, TLR3, TLR4, TLR5, TNFAIP6, TNXA,
TP53, VEGFA, ZAP70, CXCR4, MKKS, FCN3, NR1I2, FCGR2C, ARHGEF1, ZBED1, NCR1, CCL4L2, MFN2, WDR1, KLRG1, IFITM3, SLC9A6, TREX1, RIGI, ARIH1, NUPR1, LAMP3, ICOS, MBL3P, CMPK1,
SMOX, MKS1, DARS2, MNS1, BATF3, TASP1, CD248, HAMP, ROBO3, PNPLA3, TSLP, CMPK2, PAOX, CCL4L1, ERVK-7, ERVK-8, VIM2P, DEFB4B, MICA, ERVK-10, ERVK-9, ERVK-21, ERVK-18, ERVK-25, ERVK-24,
ERVK-19

Disease: Respiratory Tract Infections
UMLS: C0035243
